# lin-14 (Protein lin-14) (part 3 of 3)

Organism: Caenorhabditis elegans
Source: TF2DNA, genes with a predicted binding site upstream

Predicted targets, continued:
sex-1, sfa-1, sfrp-1, sft-4, sftb-1, shc-2, shl-1, shn-1, shq-1, shw-1, shw-3, sid-2, sike-1, sip-1, sipa-1, sir-2.2, ska-3, skat-1, sknr-1, skp-1, skpo-1, skpo-3, skpt-1, skr-1, skr-10,
skr-14, skr-15, skr-17, skr-19, skr-20, skr-3, skr-4, skr-5, skr-7, skr-8, skr-9, slc-17.1, slc-17.3, slc-17.4, slc-17.5, slc-17.7, slc-17.9, slc-25A10, slc-25A18.1, slc-25A21, slc-28.1, slc-30A5, slcf-2, slcr-46.3, slfl-3,
slfl-5, sli-1, slt-1, sly-1, sma-1, sma-3, sma-4, sma-6, sma-9, smc-3, smd-1, smex-1, smex-2, smf-1, smg-2, smg-3, smg-7, smg-8, smim-14, smk-1, smn-1, smoc-1, sms-1, sms-2, sms-3,
smu-1, smu-2, smut-1, sna-2, snb-1, snb-2, snb-5, snb-7, snf-12, snf-3, snfc-5, sng-1, snpc-1.4, snpc-3.3, snpc-3.4, snpc-4, snr-3, snrp-27, snrp-40.1, snrp-40.2, snt-5, snt-7, snu-23, snx-13, snx-17,
snx-27, snx-3, soap-1, soc-2, sod-1, sod-5, sol-1, sol-2, somi-1, sor-1, sor-3, sorb-1, sos-1, sox-2, sox-4, spas-1, spat-1, spat-3, spc-1, spc-2, spch-1, spch-3, spcs-1, spcs-2, spd-3,
spd-5, spds-1, spe-10, spe-11, spe-12, spe-21, spe-29, spe-36, spe-38, spe-40, spe-42, spe-44, spe-45, spe-46, spe-58, spex-1, spex-3, spg-20, sph-1, sphk-1, spi-1, spi-3, spi-4, spig-10, spig-11,
spig-13, spig-16, spig-20, spig-3, spig-4, spig-5, spin-2, spin-3, spk-1, spl-2, spot-1, spp-11, spp-13, spp-14, spp-15, spp-16, spp-19, spp-2, spp-21, spp-22, spp-24, spp-25, spp-29, spp-9, spr-1,
spr-2, spr-4, spr-5, spsb-1, spsb-2, spt-5, sptf-1, sptl-1, sql-1, sqrd-1, sqt-2, sqv-4, sqv-7, sra-1, sra-10, sra-13, sra-14, sra-2, sra-22, sra-23, sra-24, sra-28, sra-31, sra-33, sra-36,
sra-37, sra-39, sra-4, sra-6, sra-9, srab-10, srab-12, srab-21, srab-22, srab-25, srab-26, srab-3, srap-1, srb-12, srb-13, srb-15, srb-17, srb-18, srb-5, srbc-12, srbc-13, srbc-14, srbc-15, srbc-18, srbc-2,
srbc-23, srbc-29, srbc-32, srbc-33, srbc-37, srbc-39, srbc-42, srbc-44, srbc-50, srbc-54, srbc-55, srbc-56, srbc-57, srbc-6, srbc-60, srbc-63, srbc-65, srbc-68, srbc-70, srbc-75, srbc-78, srbc-79, srbc-83, srd-1, srd-12,
srd-17, srd-21, srd-25, srd-26, srd-27, srd-28, srd-30, srd-31, srd-35, srd-36, srd-39, srd-42, srd-45, srd-48, srd-49, srd-5, srd-51, srd-53, srd-63, srd-64, srd-66, srd-67, srd-71, srd-72, srd-9,
sre-12, sre-14, sre-15, sre-26, sre-29, sre-3, sre-36, sre-39, sre-4, sre-40, sre-41, sre-44, sre-50, sre-54, sre-7, srf-5, srfb-1, srg-11, srg-13, srg-15, srg-16, srg-23, srg-25, srg-27, srg-3,
srg-30, srg-31, srg-32, srg-33, srg-38, srg-39, srg-40, srg-45, srg-46, srg-58, srg-60, srg-61, srg-62, srg-65, srg-67, srg-68, srh-10, srh-109, srh-112, srh-116, srh-118, srh-120, srh-122, srh-123, srh-125,
srh-128, srh-129, srh-130, srh-131, srh-135, srh-136, srh-138, srh-139, srh-141, srh-147, srh-148, srh-15, srh-159, srh-16, srh-169, srh-17, srh-170, srh-173, srh-174, srh-178, srh-179, srh-182, srh-183, srh-184, srh-185,
srh-186, srh-193, srh-194, srh-20, srh-200, srh-203, srh-204, srh-206, srh-208, srh-21, srh-210, srh-211, srh-213, srh-214, srh-216, srh-219, srh-22, srh-223, srh-229, srh-23, srh-235, srh-245, srh-247, srh-251, srh-252,
srh-255, srh-264, srh-269, srh-27, srh-270, srh-271, srh-272, srh-276, srh-28, srh-282, srh-283, srh-284, srh-286, srh-288, srh-290, srh-291, srh-297, srh-299, srh-3, srh-300, srh-304, srh-31, srh-32, srh-33, srh-35,
srh-36, srh-40, srh-41, srh-42, srh-46, srh-47, srh-5, srh-50, srh-51, srh-55, srh-56, srh-61, srh-68, srh-71, srh-72, srh-75, srh-80, srh-83, srh-87, srh-88, srh-97, srh-98, sri-1, sri-11, sri-13,
sri-14, sri-20, sri-21, sri-24, sri-26, sri-33, sri-40, sri-43, sri-47, sri-60, sri-63, sri-69, sri-7, sri-71, sri-73, sri-77, sri-9, srj-13, srj-19, srj-23, srj-24, srj-25, srj-26, srj-27, srj-29,
srj-33, srj-37, srj-39, srj-44, srj-45, srj-5, srj-50, srj-54, srj-55, srj-6, srj-8, srj-9, srlf-1, srlf-10, srlf-11, srlf-12, srlf-15, srlf-16, srlf-17, srlf-2, srlf-26, srlf-27, srlf-30, srlf-31, srlf-32,
srlf-33, srlf-34, srlf-36, srlf-9, srm-2, sro-1, srp-2, srp-3, srpa-68, srr-10, srr-2, srr-3, srr-4, srr-5, srrt-1, srsx-1, srsx-10, srsx-14, srsx-15, srsx-16, srsx-17, srsx-2, srsx-24, srsx-26, srsx-29,
srsx-3, srsx-31, srsx-36, srsx-38, srsx-39, srsx-40, srsx-6, srsx-7, srsx-8, srsx-9, srsy-1, srsy-2, srt-1, srt-11, srt-12, srt-13, srt-16, srt-18, srt-2, srt-24, srt-33, srt-34, srt-36, srt-37, srt-38,
srt-39, srt-40, srt-45, srt-50, srt-52, srt-54, srt-56, srt-63, srt-64, srt-67, srt-72, srt-74, srt-8, srtx-1, sru-12, sru-13, sru-15, sru-18, sru-19, sru-2, sru-21, sru-23, sru-24, sru-27, sru-3,
sru-37, sru-45, sru-8, srv-10, srv-11, srv-15, srv-16, srv-2, srv-21, srv-24, srv-28, srv-29, srv-30, srv-34, srv-6, srv-8, srv-9, srw-101, srw-108, srw-109, srw-112, srw-113, srw-118, srw-120, srw-122,
srw-123, srw-127, srw-129, srw-130, srw-133, srw-138, srw-140, srw-144, srw-15, srw-20, srw-26, srw-29, srw-35, srw-36, srw-4, srw-40, srw-41, srw-42, srw-44, srw-48, srw-51, srw-55, srw-56, srw-60, srw-62,
srw-63, srw-65, srw-73, srw-76, srw-77, srw-79, srw-8, srw-85, srw-86, srw-89, srw-96, srw-97, srx-10, srx-105, srx-111, srx-116, srx-119, srx-12, srx-16, srx-2, srx-20, srx-21, srx-26, srx-29, srx-35,
srx-36, srx-41, srx-42, srx-43, srx-45, srx-48, srx-5, srx-54, srx-58, srx-59, srx-6, srx-60, srx-62, srx-63, srx-65, srx-7, srx-76, srx-77, srx-78, srx-8, srx-80, srx-86, srx-95, srx-96, srxa-10,
srxa-15, srxa-18, srxa-5, srxa-6, srxa-8, srz-10, srz-102, srz-103, srz-104, srz-105, srz-12, srz-16, srz-25, srz-3, srz-31, srz-37, srz-43, srz-47, srz-48, srz-53, srz-54, srz-62, srz-63, srz-66, srz-70,
srz-78, srz-79, srz-82, srz-85, srz-90, srz-91, srz-97, ssl-1, ssna-1, ssp-10, ssp-28, ssp-31, ssp-32, ssq-2, ssq-4, ssr-2, sss-2, sst-20, ssu-2, stdh-1, stdh-3, stip-1, stn-2, str-101, str-103,
str-109, str-112, str-114, str-116, str-118, str-119, str-12, str-125, str-129, str-131, str-134, str-14, str-141, str-145, str-146, str-15, str-155, str-160, str-161, str-163, str-164, str-168, str-169, str-171, str-173,
str-174, str-177, str-180, str-193, str-196, str-2, str-200, str-205, str-211, str-220, str-221, str-222, str-23, str-230, str-231, str-233, str-236, str-244, str-245, str-247, str-248, str-253, str-254, str-257, str-261,
str-264, str-265, str-31, str-32, str-33, str-37, str-38, str-39, str-40, str-43, str-46, str-47, str-48, str-5, str-55, str-57, str-6, str-60, str-66, str-67, str-71, str-74, str-76, str-78, str-79,
str-86, str-87, str-88, str-92, str-96, strt-10, strt-7, stt-3, sucl-2, suco-1, sue-1, suex-1, suex-2, suf-1, sul-1, sulp-1, sulp-4, sulp-8, sumv-2, suox-1, sup-1, sup-17, sup-35, sup-37, sup-46,
supr-1, sur-5, sur-7, sut-2, sut-6, svh-11, swan-1, swd-2.2, swip-10, swm-1, swp-1, swsn-7, swt-1, swt-2, swt-3, swt-7, syd-1, syd-9, syf-1, syf-2, syg-1, sym-2, sym-4, syp-3, syp-4,
syx-16, syx-17, syx-2, syx-3, szy-20, szy-4, T01B10.5, T01B4.3, T01B7.13, T01B7.5, T01C3.3, T01D1.3, T01D1.4, T01D1.8, T01D3.3, T01E8.1, T01G1.2, T01G1.4, T01G5.7, T01G5.8, T01H3.2, T01H3.5, T02B11.4, T02B11.6, T02B11.8,
T02D1.4, T02D1.8, T02E1.2, T02E1.6, T02E1.7, T02E1.8, T02E9.6, T02G5.11, T02G5.4, T02G6.2, T02G6.5, T02G6.6, T02G6.7, T02H6.9, T03D3.5, T03D8.6, T03E6.2, T03E6.9, T03F1.11, T03F1.12, T03F6.10, T03F6.3, T03F6.7, T03F7.6, T03G11.10,
T03G6.3, T04A6.2, T04A6.3, T04A6.5, T04A8.18, T04B2.8, T04B8.2, T04B8.5, T04C10.3, T04C12.1, T04C12.7, T04C12.9, T04C9.3, T04D1.2, T04D3.1, T04D3.5, T04F8.2, T04F8.9, T04G9.4, T04H1.5, T05A10.6, T05A12.3, T05A12.6, T05A7.1, T05A7.7,
T05B11.7, T05B4.10, T05B4.9, T05B9.1, T05C1.3, T05C12.1, T05C12.15, T05C12.9, T05C3.2, T05C3.6, T05D4.5, T05E12.3, T05E12.9, T05E7.4, T05F1.11, T05F1.13, T05F1.2, T05F1.5, T05F1.7, T05G5.5, T05H10.4, T05H10.8, T05H4.11, T05H4.15, T06C10.3,
T06C12.14, T06D10.3, T06D4.2, T06D8.10, T06D8.9, T06E6.15, T06G6.5, T06G6.8, T07A5.7, T07A9.14, T07C12.10, T07D1.5, T07D10.3, T07D3.2, T07D3.3, T07D3.6, T07D3.9, T07D4.2, T07F10.3, T07F8.4, T07H3.7, T07H3.8, T07H6.4, T08B1.1, T08B1.4,
T08B2.3, T08B2.4, T08D2.2, T08D2.4, T08E11.1, T08E11.8, T08G11.3, T08G3.7, T08G5.1, T08G5.3, T08G5.8, T08H4.2, T09A5.14, T09B4.3, T09B4.5, T09B4.7, T09B9.1, T09E11.10, T09E11.6, T09E11.9, T09F5.1, T09F5.12, T10B10.9, T10B11.5, T10B11.6,
T10B11.8, T10B5.10, T10B5.8, T10B9.14, T10C6.10, T10C6.2, T10C6.7, T10D4.14, T10D4.15, T10E9.4, T10E9.5, T10E9.8, T10G3.1, T10G3.2, T10G3.3, T10H10.2, T10H4.13, T10H4.4, T10H9.1, T10H9.8, T11B7.5, T11F9.1, T11F9.10, T11F9.14, T11F9.21,
T11G6.3, T11G6.5, T12A7.10, T12A7.7, T12B3.3, T12B5.14, T12F5.2, T12G3.6, T13A10.1, T13A10.2, T13B5.9, T13C5.10, T13C5.2, T13C5.7, T13C5.9, T13F2.2, T13F3.6, T13F3.8, T13G4.4, T13H5.1, T14G12.6, T14G8.4, T15B12.1, T15B12.2, T15B7.1,
T15B7.17, T15D6.5, T15D6.8, T15D6.9, T15H9.4, T15H9.5, T16A1.4, T16A1.5, T16G1.2, T16G1.4, T16G1.6, T16G1.7, T16G12.4, T16G12.7, T16G12.8, T16H12.13, T16H12.2, T18D3.1, T18D3.9, T19B10.12, T19B10.2, T19C3.2, T19C3.3, T19C3.4, T19C3.6,
T19C4.1, T19C4.24, T19C4.5, T19C9.10, T19D12.10, T19D12.2, T19D12.6, T19D7.5, T19E7.6, T19H12.12, T19H12.2, T19H12.3, T19H12.6, T19H5.4, T20B12.3, T20B6.1, T20B6.2, T20D3.11, T20D4.16, T20D4.3, T20D4.7, T20D4.8, T20D4.9, T20F10.5, T20F5.4,
T20F5.6, T20F5.8, T20F7.1, T20F7.5, T21B10.3, T21C12.8, T21C9.13, T21C9.9, T21D12.12, T21D9.2, T21E12.5, T21E3.2, T21H3.1, T21H3.5, T21H8.5, T22B2.1, T22B2.3, T22B2.5, T22B7.7, T22C1.1, T22C1.11, T22C1.5, T22C8.3, T22C8.4, T22E5.7,
T22F3.10, T22F3.11, T22F3.2, T22F3.7, T22F3.8, T22F7.3, T22F7.4, T22H2.4, T23B12.6, T23B3.5, T23B5.3, T23B7.2, T23C6.4, T23D5.3, T23D5.8, T23E1.1, T23E1.2, T23E7.2, T23F1.3, T23F2.2, T23F2.3, T23F4.5, T23F6.3, T23G11.11, T23G11.4,
T23G4.127, T23G4.2, T23G5.2, T23G7.3, T24A6.16, T24A6.17, T24A6.20, T24C12.1, T24C12.3, T24C12.4, T24C4.2, T24D1.3, T24D3.2, T24D5.1, T24D5.2, T24D5.4, T24D5.6, T24E12.11, T24E12.13, T24E12.6, T24F1.7, T24G10.2, T24H10.5, T24H7.2, T24H7.8,
T25B2.2, T25B2.4, T25B6.1, T25B6.6, T25B9.2, T25B9.3, T25B9.4, T25B9.6, T25B9.8, T25D3.4, T25E12.14, T25E12.16, T25E4.2, T25F10.4, T25G12.1, T25G12.2, T25G12.3, T25G3.1, T26A8.4, T26C11.4, T26C11.8, T26C11.9, T26C12.2, T26C5.3, T26C5.4,
T26E3.10, T26E3.4, T26E3.5, T26E3.6, T26E4.2, T26E4.7, T26E4.9, T26G10.4, T26G10.8, T26G10.9, T26H10.2, T26H5.4, T26H5.8, T27A10.2, T27A8.4, T27C5.10, T27E4.7, T27E9.2, T27E9.6, T27F6.1, T27F6.7, T27F6.8, T27F7.12, T28A11.13, T28A11.16,
T28A11.18, T28A11.19, T28A11.3, T28A11.4, T28A11.5, T28A8.3, T28A8.4, T28B11.1, T28B8.3, T28C12.1, T28C12.5, T28C6.3, T28C6.7, T28D9.1, T28D9.11, T28D9.12, T28F2.1, T28F3.5, T28F3.8, T28F3.9, T28F4.1, T28H10.2, T28H11.7, tab-1, taf-11.2,
taf-13, taf-3, taf-6.2, taf-9, tag-10, tag-124, tag-164, tag-18, tag-196, tag-266, tag-267, tag-272, tag-273, tag-275, tag-276, tag-278, tag-281, tag-307, tag-321, tag-322, tag-325, tag-329, tag-335, tag-343, tag-344,
tag-52, tag-65, tag-72, tag-77, tag-96, tag-97, talp-3, tam-1, tank-1, tap-1, tars-1, tass-1, tat-2, tat-4, tatn-1, tax-2, tba-1, tba-2, tba-5, tba-6, tba-8, tba-9, tbb-2, tbc-12, tbc-14,
tbc-6, tbca-1, tbcb-1, tbcd-1, tbck-1, tbp-1, tbx-11, tbx-31, tbx-33, tbx-36, tbx-37, tbx-41, tbx-43, tbx-9, tct-1, tctn-1, ten-1, tent-5, test-1, tex-2, tfbm-1, tftc-3, tgn-38, tgt-2, thn-1,
thn-3, thn-5, tiam-1, tiar-1, tig-2, tig-3, tin-44, tin-9.1, tipn-1, tir-1, tkr-2, tkr-3, tlf-1, tli-1, tlk-1, tlp-1, tmed-1, tmem-107, tmem-131, tmem-17, tmem-184, tmem-258, tmyb-1, tni-3, tns-1,
tnsl-1, tnt-2, tnt-3, toc-1, toca-1, toe-1, tofu-4, tofu-7, tomm-22, tomm-70, top-3B, tor-1, tos-1, tpp-2, tppp-1, tpst-2, tpxl-1, tra-2, tra-3, trak-1, tram-1, trap-4, trcs-1, tre-2, tre-3,
tre-5, trh-1, trhr-1, trim-21, trk-1, trmt-10C.2, trpa-2, trpl-2, trpl-3, trpp-10, trpp-4, trpp-6, trt-1, trx-4, try-10, try-11, try-13, try-15, try-3, try-4, try-5, try-7, try-8, try-9, tsct-1,
tsen-34, tsen-54, tsfm-1, tsp-11, tsp-17, tsp-20, tsp-7, tsp-8, tspo-1, tsr-2, ttbk-4, ttbk-5, ttbk-8.2, ttc-1, ttc-36, ttc-37, ttc-39B, tth-1, ttll-12, ttll-15, ttm-1, ttm-2, ttm-5, ttr-10, ttr-11,
ttr-12, ttr-18, ttr-23, ttr-28, ttr-29, ttr-31, ttr-33, ttr-34, ttr-35, ttr-38, ttr-4, ttr-40, ttr-42, ttr-47, ttr-48, ttr-49, ttr-52, ttr-53, ttr-55, ttr-57, ttr-59, ttr-6, ttr-7, ttr-9, ttx-3,
ttx-7, tub-2, tufm-1, tut-1, twf-2, twk-1, twk-13, twk-21, twk-22, twk-24, twk-25, twk-28, twk-29, twk-31, twk-33, twk-35, twk-36, twk-40, twk-42, twk-43, twk-48, twk-49, twk-7, txbp-3, txdc-12.2,
txdc-9, txt-17, txt-18, txt-2, txt-3, txt-4, txt-8, tyr-1, tyr-2, tyr-3, tyr-5, tyr-6, tyra-2, tyra-3, uad-2, uaf-1, uaf-2, uba-1, ubc-1, ubc-17, ubc-18, ubc-20, ubc-23, ubc-24, ubc-7,
ubc-9, ubh-1, ubh-4, ubl-5, ubq-1, ubq-2, ubr-1, ubr-4, ubr-5, ubxn-1, ubxn-3, ubxn-6, ucr-1, ucr-2.1, ucr-2.3, ufl-1, ufm-1, uggt-1, ugt-1, ugt-11, ugt-18, ugt-19, ugt-20, ugt-23, ugt-25,
ugt-28, ugt-29, ugt-31, ugt-35, ugt-39, ugt-4, ugt-45, ugt-47, ugt-48, ugt-5, ugt-51, ugt-53, ugt-57, ugt-58, ugt-59, ugt-61, ugt-63, ugt-65, ugt-7, ugt-8, ugt-9, uig-1, ula-1, ule-3, ulp-2,
ulp-3, ulp-5, unc-103, unc-104, unc-11, unc-112, unc-119, unc-120, unc-129, unc-13, unc-15, unc-16, unc-17, unc-2, unc-23, unc-24, unc-29, unc-31, unc-36, unc-37, unc-40, unc-41, unc-42, unc-47, unc-49,
unc-5, unc-52, unc-53, unc-54, unc-63, unc-69, unc-73, unc-75, unc-77, unc-80, unc-87, unc-89, unc-9, unc-93, unc-94, unc-95, unc-97, unc-98, ung-1, unk-1, upb-1, urb-1, usp-14, usp-3, usp-33,
usp-39, usp-46, usp-48, utp-11, utp-20, utx-1, uvs-1, vab-2, vab-23, vab-8, valv-1, vang-1, vap-1, vap-2, vav-1, VB0395L.1, VC27A7L.1, VC5.1, VC5.2, vem-1, ven-1, ver-2, vet-1, VF13D12L.3, vgln-1,
vglu-3, vha-12, vha-15, vha-16, vha-17, vha-18, vha-4, vha-7, vha-9, vhl-1, vig-1, vit-2, vit-4, VM106R.1, vmo-1, vms-1, vpr-1, vps-13A, vps-15, vps-2, vps-32.2, vps-37, vps-39, vps-51, vps-52,
vps-54, vps-72, vps-8, vrp-1, vwa-8, VY10G11R.1, VY35H6BL.1, VZK822L.2, W01A11.1, W01A8.2, W01A8.6, W01A8.8, W01B11.6, W01B6.4, W01B6.5, W01C8.5, W01C9.2, W01D2.6, W01F3.2, W01H2.2, W02B12.16, W02B3.3, W02B3.4, W02B8.1, W02D3.12,
W02D3.4, W02D7.12, W02D7.5, W02D9.4, W02F12.2, W02G9.4, W02H3.1, W02H3.3, W02H5.1, W02H5.10, W02H5.11, W02H5.12, W02H5.2, W02H5.5, W02H5.9, W03C9.1, W03C9.2, W03D2.6, W03D8.10, W03D8.11, W03D8.5, W03D8.7, W03D8.9, W03F11.4, W03F8.4,
W03F9.3, W03G1.5, W03G1.8, W03G11.4, W03G9.10, W04A4.3, W04A4.6, W04A8.3, W04A8.4, W04A8.5, W04A8.6, W04A8.9, W04B5.2, W04D12.1, W04D2.4, W04E12.3, W04G3.10, W04G3.11, W04G3.12, W04G3.13, W04G3.7, W04G5.3, W04G5.4, W04G5.9, W05B10.4,
W05B10.6, W05E10.5, W05H12.4, W05H5.1, W05H7.2, W05H9.2, W05H9.3, W05H9.4, W06A7.4, W06D11.1, W06D11.2, W06D11.3, W06D11.5, W06D12.6, W06F12.2, W06G6.10, W06G6.17, W06G6.21, W06G6.9, W06H8.2, W06H8.4, W06H8.6, W07A12.4, W07A12.8, W07E11.1,
W07G1.1, W07G1.7, W07G4.2, W08D2.11, W08E12.4, W08F4.10, W08F4.11, W08F4.12, W08F4.13, W08F4.5, W09B7.1, W09B7.2, W09C2.7, W09C3.2, W09C3.7, W09C5.12, W09D6.1, W09D6.4, W09G12.10, W09G12.6, W09G12.7, W09G12.8, W09G12.9, W09H1.3, W10C4.1,
W10C6.2, W10G11.17, W10G11.19, W10G11.2, W10G11.3, W10G11.4, wac-1.1, wago-4, wago-5, warf-1, wbp-11, wbp-2, wdfy-2, wdfy-3, wdr-12, wdr-20, wdr-23, wdr-31, wdr-37, wdr-46, wdr-48, wdr-5.2, wdr-54, wee-1.1, wht-3,
wip-1, wrt-3, wrt-7, wshc-4, wts-1, xbx-1, xbx-4, xbx-5, xbx-9, xdh-1, xpa-1, xpo-3, xrep-4, xtr-1, xxxp-1, Y102A11A.3, Y102A11A.9, Y102A5C.2, Y102A5C.27, Y102E9.6, Y102F5A.1, Y104H12D.2, Y105C5A.1, Y105C5A.10, Y105C5A.1269,
Y105C5A.1270, Y105C5A.1274, Y105C5A.22, Y105C5A.508, Y105C5A.9, Y105C5B.1, Y105C5B.1413, Y105C5B.15, Y105C5B.17, Y105C5B.18, Y105C5B.5, Y105C5B.8, Y105C5B.9, Y105E8A.11, Y105E8A.2, Y105E8A.20, Y105E8A.21, Y105E8A.24, Y105E8B.11, Y106G6D.1, Y106G6D.2, Y106G6D.3, Y106G6D.8, Y106G6G.1, Y106G6G.6,
Y106G6H.13, Y108G3AL.2, Y10G11A.1, Y110A2AL.1, Y110A2AL.7, Y110A2AM.1, Y110A7A.15, Y110A7A.21, Y110A7A.7, Y111B2A.9, Y113G7A.12, Y113G7A.13, Y113G7A.22, Y113G7B.11, Y113G7B.15, Y113G7B.27, Y113G7C.1, Y116A8A.150, Y116A8A.4, Y116A8C.1, Y116A8C.19, Y116A8C.23, Y116A8C.24, Y116A8C.27, Y116A8C.33,
Y116A8C.37, Y116A8C.38, Y116A8C.44, Y116A8C.465, Y116F11B.11, Y116F11B.13, Y116F11B.14, Y119C1A.1, Y119C1B.10, Y119D3B.21, Y11D7A.19, Y12A6A.1, Y13C8A.1, Y13C8A.2, Y14H12B.2, Y15E3A.5, Y17D7B.3, Y17D7C.1, Y17G7B.17, Y17G7B.21, Y17G9A.4, Y17G9B.11, Y17G9B.2, Y17G9B.4, Y17G9B.8,
Y18D10A.11, Y18D10A.2, Y18D10A.23, Y19D10A.1, Y19D10A.10, Y19D10A.5, Y19D10A.6, Y19D10A.8, Y19D10B.4, Y19D2B.1, Y19D2B.2, Y1A5A.2, Y20F4.8, Y22D7AL.1, Y22D7AL.10, Y22D7AL.12, Y22D7AL.7, Y22D7AR.12, Y22D7AR.14, Y23H5B.7, Y24D9A.6, Y24D9B.1, Y25C1A.13, Y25C1A.14, Y25C1A.2,
Y25C1A.6, Y26D4A.21, Y26E6A.2, Y26G10.5, Y27F2A.10, Y27F2A.11, Y27F2A.6, Y27F2A.8, Y27F2A.9, Y2H9A.4, Y2H9A.6, Y32B12B.1, Y32B12C.3, Y32F6A.5, Y32G9A.13, Y32G9A.3, Y32H12A.6, Y34B4A.2, Y36E3A.2, Y37A1A.2, Y37A1A.3, Y37A1A.4, Y37D8A.26, Y37D8A.4, Y37D8A.5,
Y37D8A.6, Y37E11AL.4, Y37E11B.2, Y37E3.17, Y37E3.19, Y37F4.2, Y37F4.7, Y37F4.8, Y37H2A.11, Y37H2A.14, Y37H2A.18, Y37H9A.2, Y37H9A.5, Y38A10A.11, Y38A10A.2, Y38C1AB.3, Y38C1AB.7, Y38C1BA.4, Y38E10A.2, Y38E10A.20, Y38E10A.24, Y38F1A.2, Y38F2AR.12, Y38H6C.13, Y38H6C.15,
Y38H6C.20, Y38H6C.21, Y38H6C.23, Y38H6C.25, Y38H8A.1, Y38H8A.12, Y39A1A.10, Y39A1A.18, Y39A1A.2, Y39A1A.21, Y39A1A.22, Y39A1A.24, Y39A1A.3, Y39A3A.3, Y39B6A.10, Y39B6A.18, Y39B6A.34, Y39B6A.43, Y39B6A.7, Y39D8A.1, Y39E4A.1, Y39E4B.6, Y39F10A.3, Y39F10C.2, Y39G10AL.1,
Y39G10AR.32, Y39G8B.10, Y39G8B.2, Y39G8B.5, Y39H10A.1, Y39H10B.2, Y39H10B.3, Y40A1A.2, Y40B10A.4, Y40B10A.9, Y40B1A.2, Y40C7B.4, Y40C7B.5, Y40H4A.2, Y40H7A.10, Y40H7A.11, Y40H7A.4, Y41C4A.17, Y41C4A.22, Y41D4A.3, Y41D4A.4, Y41D4B.15, Y41D4B.24, Y41D4B.6, Y41E3.7,
Y41G9A.10, Y41G9A.5, Y42A5A.3, Y42H9B.3, Y43B11AR.3, Y43C5B.2, Y43D4A.1, Y43D4A.2, Y43E12A.3, Y43F8B.19, Y43F8B.2, Y43F8B.25, Y43F8B.7, Y43F8B.9, Y43F8C.11, Y43F8C.15, Y43F8C.16, Y43F8C.23, Y43F8C.9, Y44E3A.1, Y45F10A.7, Y45F10B.13, Y45F10B.15, Y45F10B.3, Y45F10C.1,
Y45F10C.2, Y45F10D.14, Y45F10D.15, Y45F10D.2, Y45F3A.1, Y45F3A.8, Y45F3A.9, Y45G12B.2, Y45G12C.10, Y45G12C.11, Y45G12C.3, Y45G5AM.6, Y45G5AM.7, Y46C8AL.11, Y46D2A.2, Y46E12BR.1, Y46G5A.18, Y46G5A.20, Y46G5A.23, Y46G5A.29, Y46H3A.4, Y46H3A.5, Y46H3C.4, Y46H3C.6, Y46H3C.7,
Y46H3D.1, Y47D3A.1, Y47D3A.31, Y47D3A.32, Y47D3A.34, Y47D7A.11, Y47D7A.2, Y47D7A.6, Y47D7A.7, Y47D7A.9, Y47D9A.5, Y47G6A.21, Y47G6A.26, Y47G6A.7, Y47G6A.9, Y47H10A.5, Y47H9C.15, Y48A6B.10, Y48A6B.3, Y48A6C.4, Y48A6C.6, Y48A6C.8, Y48B6A.13, Y48B6A.5, Y48C3A.18,
Y48C3A.20, Y48E1B.8, Y48G10A.1, Y48G1BL.6, Y48G1BM.6, Y48G1BM.9, Y48G1C.7, Y48G9A.7, Y49A3A.3, Y49A3A.4, Y49E10.21, Y49E10.30, Y49F6A.5, Y49F6B.12, Y49F6B.13, Y49F6B.14, Y49F6B.6, Y49F6C.6, Y49F6C.7, Y4C6A.1, Y4C6B.1, Y4C6B.3, Y4C6B.4, Y4C6B.7, Y50D4A.3,
Y50D4B.2, Y50D4C.2, Y50D7A.1, Y50D7A.10, Y50D7A.11, Y50D7A.12, Y50D7A.13, Y50D7A.8, Y50E8A.1, Y50E8A.11, Y50E8A.2, Y50E8A.5, Y51A2B.4, Y51A2B.6, Y51A2D.21, Y51B9A.14, Y51B9A.6, Y51B9A.7, Y51F10.3, Y51F10.4, Y51F10.7, Y51H4A.16, Y51H4A.22, Y51H4A.23, Y51H4A.25,
Y51H4A.935, Y51H4A.937, Y51H7BR.8, Y51H7C.1, Y51H7C.13, Y51H7C.15, Y52B11A.20, Y52B11A.4, Y53C10A.6, Y53C12A.3, Y53C12A.6, Y53C12A.7, Y53C12A.8, Y53F4A.2, Y53F4B.1, Y53F4B.10, Y53F4B.19, Y53F4B.5, Y53F4B.51, Y53G8B.1, Y53G8B.2, Y53H1B.2, Y54E10A.10, Y54E2A.4, Y54E2A.5,
Y54E2A.7, Y54E5A.2, Y54F10AM.11, Y54F10AM.8, Y54F10BM.6, Y54G11A.2, Y54G11A.3, Y54G2A.10, Y54G2A.15, Y54G2A.18, Y54G2A.21, Y54G2A.28, Y54G2A.36, Y54G2A.40, Y54G2A.48, Y54G2A.49, Y54G2A.50, Y55B1AR.4, Y55B1BR.5, Y55B1BR.6, Y55D5A.2, Y55D5A.4, Y55F3AM.11, Y55F3AM.21, Y55F3C.10,
Y55F3C.13, Y55F3C.4, Y55H10A.2, Y56A3A.16, Y57A10A.8, Y57A10B.2, Y57A10C.1, Y57A10C.10, Y57A10C.8, Y57A10C.9, Y57E12AL.1, Y57E12AL.6, Y57E12AR.1, Y57E12B.1, Y57E12B.10, Y57G11B.2, Y57G11B.3, Y57G11B.5, Y57G11C.1142, Y57G11C.20, Y57G11C.21, Y57G11C.30, Y57G11C.36, Y57G11C.48, Y57G11C.499,
Y57G7A.11, Y58A7A.2, Y58A7A.3, Y58A7A.5, Y59A8B.26, Y59E1B.1, Y59E9AL.4, Y59E9AR.10, Y59E9AR.2, Y59E9AR.7, Y59E9AR.8, Y59E9AR.9, Y59H11AR.3, Y5F2A.4, Y5H2A.1, Y5H2A.4, Y60A3A.16, Y60A3A.24, Y60A3A.25, Y61A9LA.3, Y61A9LA.4, Y61A9LA.7, Y62E10A.20, Y62F5A.10, Y62H9A.1,
Y62H9A.10, Y62H9A.12, Y62H9A.13, Y65B4A.9, Y65B4BL.4, Y66A7A.9, Y66C5A.1, Y66D12A.13, Y66D12A.6, Y66D12A.8, Y66H1A.5, Y67A6A.1, Y67D8B.2, Y67D8B.3, Y67D8C.1, Y67D8C.2, Y67D8C.4, Y69A2AL.2, Y69A2AR.1, Y69A2AR.22, Y69A2AR.32, Y69E1A.3, Y69E1A.5, Y69F12A.1, Y6E2A.1,
Y6E2A.10, Y6E2A.4, Y6G8.14, Y6G8.16, Y6G8.2, Y6G8.5, Y6G8.8, Y70C5A.2, Y70C5A.4, Y70C5C.1, Y71A12B.10, Y71A12B.11, Y71A12B.2, Y71A12B.25, Y71F9AM.8, Y71F9AR.2, Y71F9B.2, Y71F9B.6, Y71F9B.9, Y71G12A.4, Y71G12B.25, Y71G12B.27, Y71G12B.31, Y71G12B.32, Y71G12B.35,
Y71G12B.5, Y71H2AM.11, Y71H2AM.12, Y71H2AM.20, Y71H2B.11, Y72A10A.1, Y73B3A.11, Y73B3A.13, Y73B3A.7, Y73B3A.9, Y73B6BL.20, Y73B6BL.27, Y73B6BL.31, Y73C8B.2, Y73E7A.6, Y73E7A.8, Y73F4A.1, Y73F4A.2, Y73F4A.3, Y73F8A.26, Y73F8A.32, Y73F8A.36, Y74C10AL.2, Y75B12B.1, Y75B12B.10,
Y75B7B.1, Y75B8A.19, Y75B8A.28, Y75B8A.34, Y75B8A.6, Y77E11A.12, Y79H2A.12, Y79H2A.2, Y79H2A.3, Y7A5A.1, Y7A5A.2, Y7A5A.20, Y7A5A.3, Y80D3A.8, Y80D4G.1, Y81B9A.2, Y81B9A.3, Y81G3A.1, Y81G3A.4, Y81G3A.6, Y82E9BL.18, Y82E9BL.3, Y82E9BR.1, Y82E9BR.20, Y82E9BR.22,
Y82E9BR.5, Y82E9BR.6, Y82E9BR.9, Y87G2A.2, Y8A9A.2, Y92H12A.5, Y92H12BL.1, Y92H12BM.1, Y94H6A.10, Y94H6A.12, Y94H6A.2, Y95B8A.6, Y95D11A.3, Y97E10AR.6, Y9C12A.1, Y9D1A.1, ymel-1, zag-1, ZC101.1, ZC116.1, ZC123.1, ZC132.8, ZC15.10, ZC15.5, ZC155.4,
ZC168.2, ZC190.2, ZC190.6, ZC190.8, ZC196.4, ZC196.5, ZC196.8, ZC21.6, ZC21.9, ZC239.20, ZC239.21, ZC239.22, ZC239.5, ZC247.2, ZC250.4, ZC250.5, ZC262.5, ZC266.1, ZC317.1, ZC317.2, ZC317.7, ZC373.2, ZC373.5, ZC374.2, ZC376.8,
ZC395.11, ZC395.5, ZC404.1, ZC404.16, ZC412.10, ZC412.3, ZC412.5, ZC412.8, ZC434.9, ZC443.1, ZC443.2, ZC443.3, ZC443.4, ZC449.2, ZC449.5, ZC449.7, ZC449.8, ZC455.1, ZC477.10, ZC477.2, ZC477.4, ZC487.1, ZC513.14, ZC518.4, ZC53.1,
ZC84.6, zfh-2, zfyv-19, zgpa-1, zhp-2, zhp-3, zhp-4, zig-12, zig-2, zig-3, zig-6, zig-7, zig-8, zim-2, zim-3, zip-1, zip-10, zip-11, zip-12, zip-3, zip-4, zip-5, zip-6, zip-7, zip-9,
zipt-1, zipt-11, zipt-17, zipt-2.1, zipt-2.2, zipt-2.4, zipt-7.1, zipt-9, ZK1010.10, ZK1010.2, ZK105.3, ZK105.5, ZK1053.1, ZK1053.4, ZK1053.6, ZK1055.2, ZK1055.3, ZK1055.5, ZK1086.2, ZK1086.3, ZK1098.11, ZK1098.3, ZK1098.9, ZK112.3, ZK112.4,
ZK1127.6, ZK1128.3, ZK1193.3, ZK1225.5, ZK1236.1, ZK1236.9, ZK1240.11, ZK1240.3, ZK1240.4, ZK1240.6, ZK1240.9, ZK1248.11, ZK1248.17, ZK1290.1, ZK1290.10, ZK1290.11, ZK1290.14, ZK1290.5, ZK1307.9, ZK1320.13, ZK1320.3, ZK1320.7, ZK1320.9, ZK1321.4, ZK154.4,
ZK154.5, ZK154.6, ZK177.1, ZK180.8, ZK185.4, ZK185.5, ZK218.3, ZK228.10, ZK262.20, ZK285.2, ZK287.7, ZK353.5, ZK354.8, ZK355.3, ZK355.8, ZK380.4, ZK380.5, ZK381.58, ZK402.1, ZK402.2, ZK418.10, ZK418.13, ZK418.2, ZK418.6, ZK418.7,
ZK430.5, ZK470.14, ZK484.3, ZK484.7, ZK507.1, ZK512.1, ZK512.11, ZK512.7, ZK54.3, ZK546.2, ZK546.3, ZK546.4, ZK546.5, ZK546.7, ZK593.3, ZK616.3, ZK622.1, ZK622.4, ZK632.10, ZK632.4, ZK637.12, ZK637.15, ZK637.4, ZK662.6, ZK666.1,
ZK666.11, ZK666.12, ZK666.14, ZK666.4, ZK669.2, ZK669.3, ZK673.2, ZK673.4, ZK673.5, ZK675.4, ZK682.7, ZK686.1, ZK686.2, ZK686.3, ZK686.5, ZK688.10, ZK688.11, ZK688.4, ZK688.5, ZK688.7, ZK697.1, ZK697.14, ZK742.6, ZK757.1, ZK757.10,
ZK757.2, ZK783.6, ZK792.4, ZK792.7, ZK795.2, ZK795.3, ZK809.9, ZK813.3, ZK813.6, ZK816.3, ZK829.1, ZK856.11, ZK856.14, ZK856.18, ZK856.7, ZK892.3, ZK896.1, ZK897.10, ZK909.6, ZK909.7, ZK938.3, ZK945.6, ZK945.7, ZK973.11, ZK973.4,
ZK973.9, ZK994.6, zmp-1, zmp-4, zmp-6, znf-207, znf-622, znf-706, ztf-11, ztf-13, ztf-16, ztf-17, ztf-2, ztf-26, ztf-31, ztf-7, ztf-9, zyg-1
